Organism: Rattus norvegicus
Source: miEAA, GO Annotations indirect mature

microRNAs (1):
- rno-miR-1-3p

microRNA set: UTP binding (GO:0002134)
